Relations of Homo sapiens GOLGA6L5P in curated interaction databases, through Pathway Commons

GOLGA6L5P interacts with ATXN2 (BioGRID) [PMID 16713569]; CACNA1A (BioGRID) [PMID 21078624]; NOD2 (BioGRID) [PMID 27812135].